Organism: Homo sapiens
Source: Harmonizome dataset GO Biological Process Annotations 2015
Set type: biological process

Genes (23):
- HSD17B14 (hydroxysteroid 17-beta dehydrogenase 14)
- FGF23 (fibroblast growth factor 23)
- APOE (apolipoprotein E)
- CYP27B1 (cytochrome P450 family 27 subfamily B member 1)
- SRD5A2 (steroid 5 alpha-reductase 2)
- YWHAH (tyrosine 3-monooxygenase/tryptophan 5-monooxygenase activation protein eta)
- UGT2B4 (UDP glucuronosyltransferase family 2 member B4)
- CYP1A2 (cytochrome P450 family 1 subfamily A member 2)
- SNX17 (sorting nexin 17)
- SULT2A1 (sulfotransferase family 2A member 1)
- CYP7A1 (cytochrome P450 family 7 subfamily A member 1)
- SCARB1 (scavenger receptor class B member 1)
- CYP24A1 (cytochrome P450 family 24 subfamily A member 1)
- CYP39A1 (cytochrome P450 family 39 subfamily A member 1)
- STS (steroid sulfatase)
- MT3 (metallothionein 3)
- HSD17B6 (hydroxysteroid 17-beta dehydrogenase 6)
- AKR1D1 (aldo-keto reductase family 1 member D1)
- HSD17B11 (hydroxysteroid 17-beta dehydrogenase 11)
- CYP3A4 (cytochrome P450 family 3 subfamily A member 4)
- SCARF1 (scavenger receptor class F member 1)
- CYP46A1 (cytochrome P450 family 46 subfamily A member 1)
- TRERF1 (transcriptional regulating factor 1)

Gene list: steroid catabolic process
The chemical reactions and pathways resulting in the breakdown of steroids, compounds with a 1,2,cyclopentanoperhydrophenanthrene nucleus. (Gene Ontology, GO_0006706)
Link: http://amigo.geneontology.org/amigo/term/GO:0006706
